# TG(18:3(6Z,9Z,12Z)/22:4(7Z,10Z,13Z,16Z)/18:3(9Z,12Z,15Z))

Organism: Homo sapiens
Source: Harmonizome dataset HMDB Metabolites of Enzymes
Set type: metabolite
Association: protein-metabolite associations by manual literature curation
Measurement: association by literature curation

Genes (34):
CEL, CETP, PNLIPRP2, SLC27A1, PNPLA3, LIPA, APOE, LIPE, PLB1, APOC3, APOA5, MGLL, DGAT2, PNLIPRP1, MTTP, P4HB, LIPG, MOGAT1, CES1, MOGAT2, CPT1A, MOGAT3, APOA4, DGAT1, APOB,
LIPF, CPT1B, CPT2, PNPLA4, LPL, CD36, LIPC, PNLIP, APOA1

Link: http://www.hmdb.ca/metabolites/HMDB53146
